microRNA: hsa-miR-375-3p (part 1 of 2)
Species: Homo sapiens
Database: DIANA-TarBase v9

Targets supported by HITS-CLIP (145):
- ABCC5 (ATP binding cassette subfamily C member 5)
- ABHD17B (abhydrolase domain containing 17B, depalmitoylase)
- ADIPOR2 (adiponectin receptor 2)
- ADNP (activity dependent neuroprotector homeobox)
- AGO4 (argonaute RISC component 4)
- AGTPBP1 (ATP/GTP binding carboxypeptidase 1)
- AK5 (adenylate kinase 5)
- ALDH2 (aldehyde dehydrogenase 2 family member)
- ALOX12B (arachidonate 12-lipoxygenase, 12R type)
- AP1G2 (adaptor related protein complex 1 subunit gamma 2)
- ARHGAP12 (Rho GTPase activating protein 12)
- ASB8 (ankyrin repeat and SOCS box containing 8)
- ATG2B (autophagy related 2B)
- ATP2B2 (ATPase plasma membrane Ca2+ transporting 2)
- BBS5 (Bardet-Biedl syndrome 5)
- BCAS1 (brain enriched myelin associated protein 1)
- BICC1 (BicC family RNA binding protein 1)
- BLMH (bleomycin hydrolase)
- BOD1 (biorientation of chromosomes in cell division 1)
- BRD8 (bromodomain containing 8)
- CABYR (calcium binding tyrosine phosphorylation regulated)
- CARF (calcium responsive transcription factor)
- CBX6 (chromobox 6)
- CCDC7 (coiled-coil domain containing 7)
- CDC42BPA (CDC42 binding protein kinase alpha)
- CELF4 (CUGBP Elav-like family member 4)
- CEP112 (centrosomal protein 112)
- CEP76 (centrosomal protein 76)
- CTPS1 (CTP synthase 1)
- CUL1 (cullin 1)
- DCAF13 (DDB1 and CUL4 associated factor 13)
- DENND4A (DENN domain containing 4A)
- DIS3L (DIS3 like exosome 3'-5' exoribonuclease)
- EGLN1 (egl-9 family hypoxia inducible factor 1)
- EIF2AK1 (eukaryotic translation initiation factor 2 alpha kinase 1)
- EIF4A2 (eukaryotic translation initiation factor 4A2)
- EML5 (EMAP like 5)
- ENSG00000251569
- ENSG00000257767
- ENSG00000262660
- ENSG00000286001
- ENSG00000288684
- ENSG00000288894
- EPHA4 (EPH receptor A4)
- EVL (Enah/Vasp-like)
- FAM169A (family with sequence similarity 169 member A)
- FUS (FUS DNA/RNA binding protein)
- FYN (FYN proto-oncogene, Src family tyrosine kinase)
- FZD3 (frizzled class receptor 3)
- GALNT2 (polypeptide N-acetylgalactosaminyltransferase 2)
- GKAP1 (G kinase anchoring protein 1)
- GNAL (G protein subunit alpha L)
- GNAZ (G protein subunit alpha z)
- GRM7 (glutamate metabotropic receptor 7)
- H3C11 (H3 clustered histone 11)
- HACD3 (3-hydroxyacyl-CoA dehydratase 3)
- HECTD4 (HECT domain E3 ubiquitin protein ligase 4)
- HHIP (hedgehog interacting protein)
- HIVEP3 (HIVEP zinc finger 3)
- IL1R2 (interleukin 1 receptor type 2)
- INSR (insulin receptor)
- IPO9 (importin 9)
- KCNA3 (potassium voltage-gated channel subfamily A member 3)
- KCNK2 (potassium two pore domain channel subfamily K member 2)
- KCTD4 (potassium channel tetramerization domain containing 4)
- KIAA1549L (KIAA1549 like)
- KIF3C (kinesin family member 3C)
- KLF12 (KLF transcription factor 12)
- MAPK8IP3 (mitogen-activated protein kinase 8 interacting protein 3)
- MARCHF4 (membrane associated ring-CH-type finger 4)
- MED15 (mediator complex subunit 15)
- MFF (mitochondrial fission factor)
- MRPL12 (mitochondrial ribosomal protein L12)
- MSI2 (musashi RNA binding protein 2)
- MYH10 (myosin heavy chain 10)
- MYRF (myelin regulatory factor)
- NBAS (NBAS subunit of NRZ tethering complex)
- NBEA (neurobeachin)
- NCAM1 (neural cell adhesion molecule 1)
- NGEF (neuronal guanine nucleotide exchange factor)
- NOS1 (nitric oxide synthase 1)
- PCDH17 (protocadherin 17)
- PCLO (piccolo presynaptic cytomatrix protein)
- PDCD6 (programmed cell death 6)
- PDE7A (phosphodiesterase 7A)
- PHAX (phosphorylated adaptor for RNA export)
- PIAS1 (protein inhibitor of activated STAT 1)
- PIH1D1 (PIH1 domain containing 1)
- PPP6R2 (protein phosphatase 6 regulatory subunit 2)
- PRPF6 (pre-mRNA processing factor 6)
- PRSS3 (serine protease 3)
- PSMD14 (proteasome 26S subunit, non-ATPase 14)
- PTPN4 (protein tyrosine phosphatase non-receptor type 4)
- R3HDM2 (R3H domain containing 2)
- RAB22A (RAB22A, member RAS oncogene family)
- RAB5B (RAB5B, member RAS oncogene family)
- RAB6A (RAB6A, member RAS oncogene family)
- RASD1 (ras related dexamethasone induced 1)
- RBM14-RBM4 (RBM14-RBM4 readthrough)
- RCAN2 (regulator of calcineurin 2)
- RHOT1 (ras homolog family member T1)
- RIGI (RNA sensor RIG-I)
- RIMKLB (ribosomal modification protein rimK like family member B)
- RNF11 (ring finger protein 11)
- RNF213 (ring finger protein 213)
- ROCK2 (Rho associated coiled-coil containing protein kinase 2)
- RPAP3 (RNA polymerase II associated protein 3)
- RPL35A (ribosomal protein L35a)
- SATB2 (SATB homeobox 2)
- SCAI (suppressor of cancer cell invasion)
- SCN2A (sodium voltage-gated channel alpha subunit 2)
- SECISBP2 (SECIS binding protein 2)
- SECISBP2L (SECIS binding protein 2 like)
- SHISA6 (shisa family member 6)
- SIRT5 (sirtuin 5)
- SLC11A2 (solute carrier family 11 member 2)
- SMAP1 (small ArfGAP 1)
- SMIM14 (small integral membrane protein 14)
- SMOC1 (SPARC related modular calcium binding 1)
- SNX27 (sorting nexin 27)
- SPOCK1 (SPARC (osteonectin), cwcv and kazal like domains proteoglycan 1)
- SPTBN2 (spectrin beta, non-erythrocytic 2)
- SRSF4 (serine and arginine rich splicing factor 4)
- STAU1 (staufen double-stranded RNA binding protein 1)
- STXBP1 (syntaxin binding protein 1)
- TAF15 (TATA-box binding protein associated factor 15)
- TARS3 (threonyl-tRNA synthetase 3)
- TCERG1 (transcription elongation regulator 1)
- THUMPD3 (THUMP domain 3 tRNA guanosine methyltransferase)
- TIMM44 (translocase of inner mitochondrial membrane 44)
- TMTC4 (transmembrane O-mannosyltransferase targeting cadherins 4)
- TRIM24 (tripartite motif containing 24)
- TSG101 (tumor susceptibility 101)
- TTI1 (TELO2 interacting protein 1)
- TTN (titin)
- TXN2 (thioredoxin 2)
- UBR3 (ubiquitin protein ligase E3 component n-recognin 3)
- USP54 (ubiquitin specific peptidase 54)
- VAT1L (vesicle amine transport 1 like)
- VPS45 (vacuolar protein sorting 45 homolog)
- WLS (Wnt ligand secretion mediator)
- ZBTB11 (zinc finger and BTB domain containing 11)
- ZBTB41 (zinc finger and BTB domain containing 41)
- ZNF385A (zinc finger protein 385A)
- ZNF507 (zinc finger protein 507)

Targets supported by HITS-CLIP, PAR-CLIP (78):
- KPNA1 (karyopherin subunit alpha 1)
- EEF2 (eukaryotic translation elongation factor 2)
- CSDE1 (cold shock domain containing E1)
- KIF5B (kinesin family member 5B)
- HSPA1A (heat shock protein family A (Hsp70) member 1A)
- BRD4 (bromodomain containing 4)
- SEC24C (SEC24 homolog C, COPII component)
- ZMYND8 (zinc finger MYND-type containing 8)
- CLTB (clathrin light chain B)
- EIF4E2 (eukaryotic translation initiation factor 4E family member 2)
- KPNA4 (karyopherin subunit alpha 4)
- CDC73 (cell division cycle 73)
- PITPNA (phosphatidylinositol transfer protein alpha)
- TAOK1 (TAO kinase 1)
- EEF1A2 (eukaryotic translation elongation factor 1 alpha 2)
- TEX2 (testis expressed 2)
- SPTBN1 (spectrin beta, non-erythrocytic 1)
- PTPRF (protein tyrosine phosphatase receptor type F)
- PSMC5 (proteasome 26S subunit, ATPase 5)
- ARFGAP2 (ARF GTPase activating protein 2)
- FLNA (filamin A)
- KTN1 (kinectin 1)
- EIF4G2 (eukaryotic translation initiation factor 4 gamma 2)
- IQGAP1 (IQ motif containing GTPase activating protein 1)
- PHF3 (PHD finger protein 3)
- SMC3 (structural maintenance of chromosomes 3)
- NUP210 (nucleoporin 210)
- ESCO1 (establishment of sister chromatid cohesion N-acetyltransferase 1)
- EIF3A (eukaryotic translation initiation factor 3 subunit A)
- PCBD1 (pterin-4 alpha-carbinolamine dehydratase 1)
- EPRS1 (glutamyl-prolyl-tRNA synthetase 1)
- NIPBL (NIPBL cohesin loading factor)
- KAT6A (lysine acetyltransferase 6A)
- SARS1 (seryl-tRNA synthetase 1)
- MYO1B (myosin IB)
- NCOA6 (nuclear receptor coactivator 6)
- SATB1 (SATB homeobox 1)
- BCOR (BCL6 corepressor)
- DLG1 (discs large MAGUK scaffold protein 1)
- DAZAP1 (DAZ associated protein 1)
- HSPA1B (heat shock protein family A (Hsp70) member 1B)
- NF1 (neurofibromin 1)
- PRRC2A (proline rich coiled-coil 2A)
- FAT1 (FAT atypical cadherin 1)
- TJP1 (tight junction protein 1)
- STT3A (STT3 oligosaccharyltransferase complex catalytic subunit A)
- MAFB (MAF bZIP transcription factor B)
- KDM5B (lysine demethylase 5B)
- RAB21 (RAB21, member RAS oncogene family)
- BRF1 (BRF1 general transcription factor IIIB subunit)
- CLTA (clathrin light chain A)
- SPEN (spen family transcriptional repressor)
- FBXL14 (F-box and leucine rich repeat protein 14)
- SCAF4 (SR-related CTD associated factor 4)
- DST (dystonin)
- FLNB (filamin B)
- YME1L1 (YME1 like 1 ATPase)
- FOXC1 (forkhead box C1)
- IPO5 (importin 5)
- MAP4 (microtubule associated protein 4)
- CALU (calumenin)
- ANGEL2 (angel homolog 2)
- DYNC1H1 (dynein cytoplasmic 1 heavy chain 1)
- DCAF7 (DDB1 and CUL4 associated factor 7)
- DIAPH1 (diaphanous related formin 1)
- TXLNG (taxilin gamma)
- CMYA5 (cardiomyopathy associated 5)
- MRRF (mitochondrial ribosome recycling factor)
- MARCHF7 (membrane associated ring-CH-type finger 7)
- CHD2 (chromodomain helicase DNA binding protein 2)
- FOXO3 (forkhead box O3)
- MACF1 (microtubule actin crosslinking factor 1)
- PAK2 (p21 (RAC1) activated kinase 2)
- CAPN1 (calpain 1)
- ANAPC13 (anaphase promoting complex subunit 13)
- EIF3G (eukaryotic translation initiation factor 3 subunit G)
- PSMD1 (proteasome 26S subunit, non-ATPase 1)
- KMT5A (lysine methyltransferase 5A)

Targets supported by HITS-CLIP, PAR-CLIP, RNA-Seq (8):
LMNA, SUZ12, RAPGEF1, SMC4, HYLS1, E2F8, PRKDC, RLF

Targets supported by HITS-CLIP, PAR-CLIP, qCLASH (1):
- SUGP2 (SURP and G-patch domain containing 2)

Targets supported by HITS-CLIP, RNA-Seq (13):
CTBP2, PTPN12, DGKD, HELLS, PEAK1, ASAP2, RIMS1, TMX3, ATXN7, BOD1L1, CHIC1, NIN, SLAIN1

Targets supported by PAR-CLIP (1792):
POP7, POLR1B, TNRC6A, NDUFS7, QSER1, AR, SNRPD2, BCR, WAC, PPP2R2D, UBAP1, HMGCS1, PCGF1, NONO, OPA1, GATA3, SMARCC2, RNF20, COIL, TASOR2, MSH6, PHF8, LHFPL2, PTBP1, UBE2J2,
SUPT5H, MAML1, ISYNA1, PRKCZ, RPN1, NCOR1, RTF1, CTR9, PHC3, PCNT, CBFB, PCM1, LMAN2, HCFC1, ADAMTS1, ARMC8, JAG1, TCF19, SWAP70, RAPGEF2, EPN2, RPL13, COPZ1, RNF168, CLUH,
ANXA1, LMAN1, USP11, DCAF8, MARCHF5, PPP2CB, TBC1D2B, H4C5, NUP205, CDK10, ZC3H15, TFRC, ACTN1, ZC3H3, BST2, CCT7, ERCC6, RTCA, DNAJA3, MIER1, TSC1, AAGAB, COPA, SIGIRR, IDE,
NCOA4, TACO1, ZSWIM6, SYNCRIP, HERC1, SIVA1, OGT, MT-ND2, ZMAT3, ARHGAP29, MYO6, TNRC6C, LAMC1, LRRN1, KDM6A, VLDLR, NUCLEOLIN, ACACA, UBE2Z, PLCB3, SNRNP48, SMG1, TFAP2A, SF3B1, ZMAT2,
ARPC5L, VCL, SETD4, TTI2, LGALS1, GOPC, ATP1A1, ADAM10, VPS26C, PEX1, KIAA1217, THRAP3, GOLGB1, RARG, MRPS34, NUP58, POGZ, VAV2, SPDL1, VPS13D, NFXL1, ATP1B1, MYL12A, IFRD1, PTK2B,
USP19, SCAF1, RBM39, ZFX, ADGRE5, UQCRC1, ARHGAP10, NCBP3, METTL14, SRSF10, RRM1, PDIA3, RIN3, LYSMD3, LYRM4, TMEM9B, TPT1, PPP1R12A, UBE2O, B4GAT1, HNRNPH2, UMPS, RRP36, NFE2L1, DVL1,
SLC71A2, SIPA1L1, CAPN15, NDUFS4, PSMA4, NUCB2, MYOF, HIPK2, MLKL, FOXK2, STK11, ISY1-RAB43, ARHGEF40, H2AC4, LVRN, PTPN23, TPBG, TBC1D9, SPAG7, ZNF675, RPS19, H2AC11, DMTF1, FOXP1, SSH1,
LRRFIP1, ABCF1, CPT1A, MDH2, KIFC3, KPNA2, SMIM15, EMC8, AKT1, RTCB, ACE, DDX1, USP39, CMTR2, HDAC2, RPL5, LCOR, TRAPPC10, PPIB, CHD8, BMI1, KHDC4, CNST, MAML2, CD9,
RFK, MAP2K1, LIMK2, SP1, IP6K2, MEA1, ADGRA3, NRIP1, TEX261, CLIP2, ABTB2, RSRP1, ASH1L, PILRB, GBF1, BLTP1, SMARCA5, BSG, UBE2V2, FBXW7, TFG, TMED2, TRAF3, PRCC, TM4SF1,
PHF13, MARCKSL1, ZNF724, BAZ1A, ARHGAP35, ARL6IP1, ATG12, SEMA4C, MT-ND3, CD24, CTNNBL1, DDX55, SUFU, PSMC4, C19orf53, CCDC25, ITGA2, TMF1, TANC1, FAM120A, AGO2, COX17, LRRC59, SLC4A1AP, LETM1,
ZNF765, PEA15, SF3B2, CTDSPL, TRAFD1, CHMP7, PURB, RUFY1, CSNK1G1, MTO1, PDCL, LAPTM4A, PPM1A, AFF4, ETV6, PRR3, POLR2B, NR2F2, MT-CO2, RAN, ARID1A, ARID1B, MEX3D, SPTY2D1, MID1IP1,
CAMSAP2, ZC3H14, ATP13A1, ACYP1, SEPTIN11, ZNF830, IRS1, KMT2E, G3BP2, MAP2, CAMSAP3, PUS3, NFE2L2, NIPSNAP2, AMOTL1, CC2D1B, APEX1, MFN2, USP7, KPNB1, SP3, H3C12, STK38L, DHX37, SNAP29,
DDX21, FBXO30, PROCR, MAK16, NACA, CCNT2, RPS16, CLEC2D, MRPS2, NOM1, CCNT1, MYO18A, COPS5, LDB1, PDIA6, PATL1, JDP2, PPP5C, ATXN1L, ZFHX3, ZFAND3, MT-ND1, WBP11, UBP1, INTS15,
CASZ1, RAB5C, PDLIM5, UBA5, ARF3, KIN, GABARAP, SKIC2, DNAJB1, HNRNPM, NFIA, RAD54L2, ARHGAP1, KHSRP, TBL1XR1, ITGA3, TALDO1, DSG2, CELSR3, NME1-NME2, TMEM165, FBXO44, ATL2, NKIRAS1, NFATC1,
PPM1G, TFAP2C, TBCA, FAM171A1, BPTF, PAXIP1, ADCY7, NXF1, BRPF1, SLC41A1, CD164, SKP1, ARID2, AREG, HIF1AN, SSNA1, HMCES, PATJ, GSK3B, LARP4B, CDK12, RREB1, CSNK2A1, LTA4H, EHD4,
DDHD1, TMED4, GCN1, TARS1, PYM1, MAPRE1, RAB7A, KMT2D, NAA25, MED8, ATP13A3, CYFIP1, RBM14, PPP6R1, PI4KA, HMGB1, GAPVD1, AKAP13, RPS14, CHP1, NUP155, MORF4L2, SEC63, PRR12, PPP3CA,
ZNF12, PAFAH1B2, FTSJ3, IK, SRPK1, MARVELD2, NCOA3, SLC9A1, NSD2, CACUL1, LRFN4, MED19, GPALPP1, COL1A1, MECP2, MTCL2, CCT8, SBNO1, TOP1, TBC1D9B, FNBP4, ANXA3, LGALSL, PLEKHG3, GPATCH2,
TAF3, TNIP1, KDM4A, HBP1, TJP3, ADRM1, ASAP1, PSMD2, ASB7, PUM2, CHD9, STAG2, H2AC13, DLL1, FNIP1, INSIG1, NOP56, DAXX, SRSF8, POLDIP3, OTUD7B, CPSF6, TRIM36, ACLY, MTOR,
TRIM4, RALGDS, SMARCC1, RBM25, SPIN4, BCKDK, KLHL20, NOCT, N4BP2L2, ZW10, RBM15, HNRNPH3, STMN1, MBD3, CEP95, NMT2, ZNF106, THUMPD1, PTPMT1, KIF3B, BRD2, LDHA, EXOSC9, ILF3, HNRNPD,
EIF1, PRPF19, AKR1A1, CHORDC1, ACTR6, TNRC6B, ZNF496, SYNJ2, NDUFV2, SPECC1L, SCYL1, STK4, BLTP3A, CTIF, DCTD, PTGES3, CBL, AP1G1, CDH1, POLR3A, ZBTB34, SLFN5, BPGM, DCAF1, STX12,
CNPY2, PLCG2, STRN4, CENPB, ABHD2, SPCS1, PRMT1, COPRS, RBM17, SUV39H2, AKAP9, NOL11, DDX3X, NOLC1, SOCS5, CSNK1E, MDC1, KRTCAP2, CAST, RPS9, API5, ASCC3, TBK1, FAF1, SYNE2,
QRICH1, ERP44, MTPN, MYH9, CACNA1H, XPO6, EPAS1, SC5D, VCPIP1, MSN, ZNF451, CTNND1, GNA13, NOP10, CLP1, TUBB2A, WDR26, HSPD1, HSPA8, MAPKAPK2, NDUFB4, MDM2, TRPS1, ABHD3, NAXD,
NPLOC4, C3orf38, YPEL2, RAC3, PPP2R5E, SRRT, SEPTIN7, CHD5, MDM4, NABP1, AKT3, DKC1, ADD1, MTFR1, JAK1, HIPK1, CENPW, SMARCAL1, FN1, MARK4, PPP1CA, PIEZO1, CNOT1, NDUFA12, USP34,
GPATCH8, UBASH3B, COA7, PTPN11, TMA16, NUFIP2, SUDS3, PITX1, BSDC1, TENT4A, PSME3, TRIP12, EIF1B, BAP1, CHD3, TXNL4A, PPP1R9B, MAPK1, TBR1, PNN, PHLDB2, MEX3C, ZNF592, DMPK, CBFA2T3,
LMAN2L, PTMA, AFG3L2, RNF40, LAP3, SLC60A2, EXOC5, TOMM5, ZNF800, PSMC2, NT5E, PIP5K1A, RPS6, GLYR1, EIF4A1, DRAP1, SHC1, TRUB2, ZBTB20, VARS2, SPNS1, KMT5B, ARL6IP5, MYC, JUNB,
DOCK1, TADA1, FTSJ1, DLG5, CNOT9, RO60, SDC1, RALY, AKAP12, EXTL3, NARS1, CKB, RAB8A, EPS15, PLXNA1, SOS1, GATA6, IPPK, SF1, NETO2, GRB10, FLNC, TNFAIP3, CTSF, PSME4,
EVI5, SSH2, PHACTR4, LTBP4, SREBF2, ANKRD50, LOC112694756, PEX6, SPPL3, MRPL42, PI4KB, DHCR7, CRY1, DAPK2, UBN1, ITGA10, TKT, CAND1, SPDEF, G3BP1, SLC25A44, CFL1, ZZEF1, PPAN-P2RY11, TOP3A
